Organism: Mus musculus
Source: Enrichr library MGI Mammalian Phenotype Level 4 2024
Set type: genes associated with a phenotype
Resource: http://www.informatics.jax.org/

Genes (21):
- Ccr6 (C-C motif chemokine receptor 6)
- Cd274 (CD274 antigen)
- Dusp10 (dual specificity phosphatase 10)
- Fbxo7 (F-box protein 7)
- Foxp3 (forkhead box P3)
- Grap2 (GRB2-related adaptor protein 2)
- Havcr1 (hepatitis A virus cellular receptor 1)
- Il2 (interleukin 2)
- Il2rb (interleukin 2 receptor, beta chain)
- Il6st (interleukin 6 signal transducer)
- Lat (linker for activation of T cells)
- Lck (lck proto-oncogene, Src family tyrosine kinase)
- Ncf2 (neutrophil cytosolic factor 2)
- Ndfip1 (Nedd4 family interacting protein 1)
- Nfatc2 (nuclear factor of activated T cells, cytoplasmic, calcineurin dependent 2)
- Nfkbia (nuclear factor of kappa light polypeptide gene enhancer in B cells inhibitor, alpha)
- Nlrp3 (NLR family, pyrin domain containing 3)
- Prf1 (perforin 1 (pore forming protein))
- Rigi (RNA sensor RIG-I)
- Socs1 (suppressor of cytokine signaling 1)
- Zap70 (zeta-chain (TCR) associated protein kinase)

Gene list: Increased Activated T Cell Number MP:0001829
